# carbohydrate transmembrane transporter activity

Organism: Dictyostelium discoideum
Source: Gene Ontology annotations
Aspect: molecular function
Evidence codes: IEA electronic annotation

Enables the transfer of carbohydrate from one side of a membrane to the other.

Genes annotated directly (2):
- tmem144B (transmembrane protein 144 B): enables, IEA
- tmem144A (transmembrane protein 144 A): enables, IEA

Further genes annotated to more specific terms (8):
- DDB_G0267582 (hypothetical protein)
- DDB_G0276801 (hypothetical protein)
- DDB_G0277773 (solute carrier family 2 member protein)
- DDB_G0283155 (hypothetical protein)
- DDB_G0286235 (hypothetical protein)
- DDB_G0287613 (hypothetical protein)
- DDB_G0287763 (hypothetical protein)
- symA (calmodulin-binding protein)

Identifier: GO:0015144
Parent terms: is a transmembrane transporter activity
Child terms with annotated genes: carbohydrate:monoatomic cation symporter activity (2); oligosaccharide transmembrane transporter activity (2); sugar transmembrane transporter activity (6)
